Prominent median palatal raphe
Homo sapiens, Human Phenotype Ontology gene annotations

Unusual prominence of the median palatal raphe, which is the ridge formed by the fusion of the two plates of the skull that form the hard palate.

Identifier: HP:0002708
Synonyms: Prominent central palatal ridge; Prominent central ridge on roof of the mouth; Prominent medial palatal suture
Parent terms: is a Abnormal palate morphology

Genes with this phenotype in their diseases (2):
- SHH (sonic hedgehog signaling molecule): solitary median maxillary central incisor syndrome (OMIM:147250, 14/14)
- TBL1XR1 (TBL1X/Y related 1): Pierpont syndrome (OMIM:602342, occasional)
